Disease: histiocytosis-lymphadenopathy plus syndrome
Species: Mus musculus
Database: Alliance of Genome Resources disease annotations
Description: A syndrome characterized by histiocytosis, hyperpigmentation, hypertrichosis, hepatosplenomegaly, heart anomalies, hearing loss, hypogonadism, and reduced height that has material basis in homozygous or compound heterozygous mutation in SLC29A3 on 10q22.1. This syndrome comprises features from 4 histiocytic disorders that were previously considered distinct: Faisalabad histiocytosis, sinus histiocytosis with massive lymphadenopathy, H syndrome, and pigmented hypertrichosis with insulin-dependent diabetes mellitus syndrome.
Identifier: DOID:0111278
Synonyms: Asrar Facharzt Haque Syndrome; Faisalabad histiocytosis; familial Rosai-Dorfman disease; histiocytosis and lymphadenopathy with or without cutaneous, cardiac, and/or endocrine features, joint contractures, and/or deafness; Histiocytosis with Joint Contractures and Sensorineural Deafness; HJCD
Parent terms: is a autosomal recessive disease; is a sensorineural hearing loss; is a syndrome; is a Sinus Histiocytosis; is a Contracture; is a Hoarseness
Evidence codes: IEA electronic annotation

Associated genes (1):
- Slc29a3 (solute carrier family 29 (nucleoside transporters), member 3): implicated via orthology, IEA based on SLC29A3 (Hsa)
